Drug targets in DrugBank (Homo sapiens), drug, status and target genes

Zofenoprilat (experimental): LAP3
Leucine (nutraceutical): LARS2, LARS1, LCMT2, BCAT1, LCMT1, BCAT2
2,3-DIPHENYL-N-(2-PIPERAZIN-1-YLETHYL)FURO[2,3-B]PYRIDIN-4-AMINE (experimental): LCK
3-(2-AMINOQUINAZOLIN-6-YL)-4-METHYL-N-[3-(TRIFLUOROMETHYL)PHENYL]BENZAMIDE (experimental): LCK
5,6-DIPHENYL-N-(2-PIPERAZIN-1-YLETHYL)FURO[2,3-D]PYRIMIDIN-4-AMINE (experimental): LCK
Lavendustin A (experimental): LCK, EGFR
N-(2,6-dimethylphenyl)-5-phenylimidazo[1,5-a]pyrazin-8-amine (experimental): LCK
N-(2-chloro-6-methylphenyl)-8-[(3S)-3-methylpiperazin-1-yl]imidazo[1,5-a]quinoxalin-4-amine (experimental): LCK
N-(2-chlorophenyl)-5-phenylimidazo[1,5-a]pyrazin-8-amine (experimental): LCK
{4-[(2S)-2-Acetamido-3-({(1S)-1-[3-carbamoyl-4-(cyclohexylmethoxy)phenyl]ethyl}amino)-3-oxopropyl]-2-phosphonophenoxy}acetic acid (experimental): LCK
2,3,-Dihydroxybenzoylserine (experimental): LCN2
2,3-Dihydroxy-Benzoic Acid (experimental): LCN2
Carboxymycobactin S (experimental): LCN2
Carboxymycobactin T (experimental): LCN2
Methyl nonanoate (experimental): LCN2, IGHG1
Trencam-3,2-Hopo (experimental): LCN2
(4R)-limonene 1α,2α-epoxide (experimental): LCN9
2-(Sec-Butyl)Thiazole (experimental): LCN9
2-Isobutyl-3-methoxypyrazine (experimental): LCN9
2-Methoxy-3-Isopropylpyrazine (experimental): LCN9
6-Hydroxy-6-Methyl-Heptan-3-One (experimental): LCN9
(1S,2S,3R,4S,5S)-2,3,4-TRIHYDROXY-5-(HYDROXYMETHYL)CYCLOHEXYL (1E)-2-PHENYL-N-(SULFOOXY)ETHANIMIDOTHIOATE (experimental): LCT
2-HYDROXYMETHYL-6-OCTYLSULFANYL-TETRAHYDRO-PYRAN-3,4,5-TRIOL (experimental): LCT, ADRB1
2-deoxy-2-fluoro-α-D-glucose (experimental): LCT
D-gluconhydroximo-1,5-lactam (experimental): LCT
ETHYL (1E)-2-PHENYL-N-(SULFOOXY)ETHANIMIDOTHIOATE (experimental): LCT
Gluconolactone (approved, experimental): LCT
alpha-D-Xylopyranose (experimental): LCT
(S)-4-hydroxymandelonitrile (experimental): LCTL
2,4-Dihydroxy-7-(Methyloxy)-2h-1,4-Benzoxazin-3(4h)-One (experimental): LCTL
Nojirimycine Tetrazole (experimental): LCTL, LCT, PYGM
PARA-NITROPHENYL 1-THIO-BETA-D-GLUCOPYRANOSIDE (experimental): LCTL
Nedosiran (approved): LDHA
4-Hydroxy-1,2,5-oxadiazole-3-carboxylic acid (experimental): LDHB
Leptin (status not stated): LEPR
Metreleptin (approved): LEPR
OTX-008 (status not stated): LGALS1
2,3,5,6-Tetrafluoro-4-Methoxy-Benzamide (experimental): LGALS3
Olitigaltin (status not stated): LGALS3
beta-D-Galactosamine (experimental): LGALS7B
